Organism: Homo sapiens
Source: Orphanet rare diseases and associated genes

Associated genes (1):
- ATP2A2 (ATPase sarcoplasmic/endoplasmic reticulum Ca2+ transporting 2): disease-causing germline mutation(s) (loss of function), PMID:12542527

Disease: Acrokeratosis verruciformis of Hopf
A rare, genetic, acrokeratoderma disease characterized by multiple, symmetrical, asymptomatic, skin-colored (rarely, brownish), flat-topped, wart-like papules located on the dorsal aspects of the hands and feet (occasionally found on other parts of the body, such as knees, elbows and forearms), typically associated with palmoplantar punctate keratosis and variable nail involvement (including leukonychia, thickening, ridging, longitudinal striations and splitting). Histology reveals undulating hyperkeratosis, papillomatosis, hypergranulosis, and acanthosis, creating a characteristic 'church spire' appearance, with no acantholysis nor dyskeratosis associated.
Identifier: ORPHA:79151
Parent terms: is a Genetic acrokeratoderma; is a Acrokeratoderma
